Set: GOBP_PURINE_NUCLEOSIDE_MONOPHOSPHATE_CATABOLIC_PROCESS
Species: Mus musculus
Database: MSigDB 2026.2.Mm, GO biological process
Description: purine nucleoside monophosphate catabolic process
Exact source: GO:0009128

Members (17):
Nt5c1a, Uox, Ampd3, Dnph1, Pnp, Gda, Hprt1, Ada, Urad, Xdh, Gmpr2, Nt5c2, Nt5c, Nt5m, Nt5e, Urah, Nt5c1b
